Organism: Homo sapiens
Source: miEAA, miRTarBase mature

microRNAs (1):
hsa-let-7f-2-3p

microRNA set: PBDC1
